M15.19 Gene transcription
Homo sapiens, BloodGen3 blood transcription modules

Module aggregate: A6
Method: co-expression across 16 blood transcriptome conditions

Genes (43):
ACACB AQR ARFGAP1 ARHGAP33 BICRA COIL CPSF2 CPT2 CRYZL1 CSNK1G1 DCAF5 DDX19A DKFZP586I1420 EDEM1 FAM153B GABBR1 GRAMD4 HSPA5 INSIG2 IPO8 IWS1 LCLAT1 LOC648638 LOC652685 HS.445414
MAPK9 NPHP3 OFD1 OSBPL5 PHKB PRRC1 RAB11FIP2 SLC25A23 SND1-IT1 SNX30 SPATA20 SURF6 TPMT UBA6 WASH2P WASH3P ZNF18 ZNF25
